Gene list: LRFN3
Species: Homo sapiens
Database: Enrichr library BioPlex 2017
Set type: proteins that physically interact with the named protein or belong to its complex
Resource: http://bioplex.hms.harvard.edu/

Genes (13):
PTCH1, DEFA1, ADAM21, ST3GAL4, TMPRSS11B, DPEP2, LYPD4, TMPRSS3, MPPE1, SLC39A5, LRRTM1, HTR3C, CRIPTO
